Transcription factor: Pou2f1 (POU domain, class 2, transcription factor 1)
Species: Mus musculus
Database: TFLink, small-scale evidence

Targets (52):
- Abl1 (Abl proto-oncogene 1, non-receptor tyrosine kinase): chromatin immunoprecipitation assay, inferred by curator [GTRD, TRED]; PMID 27924024, 17202159
- Aldh3a1 (aldehyde dehydrogenase family 3, subfamily A1): inferred by curator [TRRUST]; PMID 18436815, 29087512
- Atp11c (ATPase, class VI, type 11C): chromatin immunoprecipitation assay, inferred by curator [GTRD, TRRUST]; PMID 27924024, 29087512, 14762167
- Bdkrb1 (bradykinin receptor, beta 1): inferred by curator [TRED]; PMID 17202159
- Btk (Bruton agammaglobulinemia tyrosine kinase): inferred by curator [TRRUST]; PMID 29087512, 16582106
- C4a (complement C4A): inferred by curator [TRED]; PMID 17202159
- C4b (complement C4B): inferred by curator [TRED]; PMID 17202159
- Ccnd1 (cyclin D1): inferred by curator [TRED]; PMID 17202159
- Cd79a (CD79A antigen (immunoglobulin-associated alpha)): inferred by curator [TRED, TRRUST]; PMID 11000405, 17202159, 29087512
- Cd79b (CD79B antigen): inferred by curator [TRED, TRRUST]; PMID 11000405, 17202159, 29087512, 10679093
- Cdx2 (caudal type homeobox 2): inferred by curator [TRED, TRRUST]; PMID 20637099, 17202159, 29087512, 20876643
- Cited1 (Cbp/p300-interacting transactivator with Glu/Asp-rich carboxy-terminal domain 1): inferred by curator [TRED]; PMID 17202159
- Cops2 (COP9 signalosome subunit 2): chromatin immunoprecipitation assay, inferred by curator [GTRD, TRRUST]; PMID 15798204, 16965262, 17285328, 27924024, 29087512, 19266165
- Crisp1 (cysteine-rich secretory protein 1): inferred by curator [TRED]; PMID 17202159
- Csn2 (casein beta): inferred by curator [TRED, TRRUST]; PMID 15798204, 16965262, 17285328, 17202159, 29087512, 19266165
- Des (desmin): inferred by curator [TRED]; PMID 17202159
- Enpep (glutamyl aminopeptidase): inferred by curator [TRED]; PMID 17202159
- Fam89b (family with sequence similarity 89, member B): chromatin immunoprecipitation assay, inferred by curator [GTRD, TRRUST]; PMID 15024090, 19463811, 7499253, 27924024, 29087512
- Fgf4 (fibroblast growth factor 4): inferred by curator [TRED]; PMID 17202159
- Fgfr1 (fibroblast growth factor receptor 1): inferred by curator [TRED]; PMID 17202159
- Fgl2 (fibrinogen-like protein 2): inferred by curator [TRED]; PMID 17202159
- Gadd45a (growth arrest and DNA-damage-inducible 45 alpha): chromatin immunoprecipitation assay, inferred by curator [GTRD, TRRUST]; PMID 29087512, 27924024, 23580612
- Gnrh1 (gonadotropin releasing hormone 1): inferred by curator [TRRUST]; PMID 10674395, 29087512, 7565769, 10553688
- Gnrhr (gonadotropin releasing hormone receptor): inferred by curator [TRED]; PMID 17202159
- Hmgb2 (high mobility group box 2): chromatin immunoprecipitation assay, inferred by curator [GTRD, TRED]; PMID 27924024, 17202159
- Ifng (interferon gamma): chromatin immunoprecipitation assay, inferred by curator [GTRD, TRRUST]; PMID 29087512, 27924024, 8982782
- Il2 (interleukin 2): chromatin immunoprecipitation assay, inferred by curator [GTRD, ORegAnno, PAZAR, TRED, TRRUST]; PMID 26578589, 7989759, 18971253, 27924024, 1683003, 17202159 and 1 more
- Il4 (interleukin 4): inferred by curator [TRRUST]; PMID 7989759, 29087512
- Il5 (interleukin 5): inferred by curator [TRED, TRRUST]; PMID 11509003, 17202159, 29087512
- Irf3 (interferon regulatory factor 3): chromatin immunoprecipitation assay, inferred by curator [GTRD, TRRUST]; PMID 29087512, 27924024, 25103253
- Jund (jun D proto-oncogene, AP-1 transcription factor subunit): inferred by curator [TRED]; PMID 17202159
- Kit (Kit proto-oncogene receptor tyrosine kinase): inferred by curator [TRED]; PMID 17202159
- Lcn8 (lipocalin 8): inferred by curator [TRED]; PMID 17202159
- Lpl (lipoprotein lipase): inferred by curator [TRRUST]; PMID 29087512, 7642649
- Mad2l1 (MAD2 mitotic arrest deficient-like 1): chromatin immunoprecipitation assay, inferred by curator [GTRD, TRRUST]; PMID 29087512, 27924024, 15563594
- Myf5 (myogenic factor 5): inferred by curator [TRED]; PMID 17202159
- Myh10 (myosin, heavy polypeptide 10, non-muscle): inferred by curator [TRED]; PMID 17202159
- Myh4 (myosin, heavy polypeptide 4, skeletal muscle): inferred by curator [TRRUST]; PMID 29087512, 9614136
- Nanos2 (nanos C2HC-type zinc finger 2): inferred by curator [TRRUST]; PMID 11134960, 29087512, 15457469
- Nif3l1 (Ngg1 interacting factor 3-like 1 (S. pombe)): chromatin immunoprecipitation assay, inferred by curator [GTRD, TRED]; PMID 27924024, 17202159
- Nos2 (nitric oxide synthase 2, inducible): inferred by curator [TRED, TRRUST]; PMID 11134960, 17202159, 29087512, 15457469
- Nr3c1 (nuclear receptor subfamily 3, group C, member 1): chromatin immunoprecipitation assay, inferred by curator [GTRD, TRED]; PMID 27924024, 17202159
- Parp2 (poly (ADP-ribose) polymerase family, member 2): chromatin immunoprecipitation assay, inferred by curator [GTRD, TRED]; PMID 27924024, 17202159
- Pou2af1 (POU domain, class 2, associating factor 1): inferred by curator [TRED]; PMID 17202159
- Prkar1b (protein kinase, cAMP dependent regulatory, type I beta): chromatin immunoprecipitation assay, inferred by curator [GTRD, TRED]; PMID 27924024, 17202159
- Prrx1 (paired related homeobox 1): inferred by curator [TRED]; PMID 17202159
- Rdh7 (retinol dehydrogenase 7): inferred by curator [TRED]; PMID 17202159
- Rel (Rel proto-oncogene, NFKB subunit): chromatin immunoprecipitation assay, inferred by curator [GTRD, TRED]; PMID 27924024, 17202159
- Snrpa (small nuclear ribonucleoprotein polypeptide A): chromatin immunoprecipitation assay, inferred by curator [GTRD, TRED]; PMID 27924024, 17202159
- Snrpb (small nuclear ribonucleoprotein B): chromatin immunoprecipitation assay, inferred by curator [GTRD, TRED]; PMID 27924024, 17202159
- Spi1 (Spi-1 proto-oncogene): inferred by curator [TRED]; PMID 17202159
- Thrb (thyroid hormone receptor beta): inferred by curator [TRED, TRRUST]; PMID 17202159, 9220031, 29087512
